Organism: Sus scrofa
Source: Gene Ontology annotations
Aspect: molecular function
Evidence codes: IBA biological aspect of ancestor; IEA electronic annotation

Genes annotated directly (2):
- ADPRS (ADP-ribosylserine hydrolase): enables, IEA; IBA
- PARG: enables, IEA; IBA

GO term: poly(ADP-ribose) glycohydrolase activity
Catalysis of the hydrolysis of poly(ADP-ribose) at glycosidic (1''-2') linkage of ribose-ribose bond to produce free ADP-ribose.
Identifier: GO:0004649
Parent terms: is a hydrolase activity, hydrolyzing O-glycosyl compounds
